# histone deubiquitinase activity

Organism: Bos taurus
Source: Gene Ontology annotations
Aspect: molecular function
Evidence codes: IEA electronic annotation

A deubiquitinase that cleaves ubiquitin from a histone protein to which it is conjugated.

Genes annotated directly (2):
- MINDY1 (MINDY lysine 48 deubiquitinase 1): enables, IEA
- MINDY2 (MINDY lysine 48 deubiquitinase 2): enables, IEA

Further genes annotated to more specific terms (5):
- USP36 (ubiquitin specific peptidase 36)
- USP3 (ubiquitin specific peptidase 3)
- USP16 (ubiquitin specific peptidase 16)
- BAP1 (BRCA1 associated deubiquitinase 1)
- USP49 (ubiquitin specific peptidase 49)

Identifier: GO:0140934
Parent terms: is a deubiquitinase activity; is a histone modifying activity
Child terms with annotated genes: histone H2B deubiquitinase activity (3); histone H2A deubiquitinase activity (3)
